# PD230062

Organism: Homo sapiens
Source: Probes & Drugs

Targets (4):
- CYP1A2 (cytochrome P450 family 1 subfamily A member 2): biochemical pActivity 5.55
- CYP2C19 (cytochrome P450 family 2 subfamily C member 19): biochemical pActivity 5.9
- CYP3A4 (cytochrome P450 family 3 subfamily A member 4): biochemical pActivity 4.9
- HPGD (15-hydroxyprostaglandin dehydrogenase): biochemical pActivity 4.8
